Gene list: PMC2810662-gb-2009-10-11-r121-S6.XLSX-Sheet2-DDIT3 DDIT3
Species: Homo sapiens
Database: Enrichr library Rummagene transcription factors
Study: PMC2810662
Set type: gene sets mined from supplementary tables of open-access papers
Resource: https://rummagene.com/

Genes (10):
EGR2, ETS1, KLF4, MAX, NFATC2, PPARG, PRDM1, RARA, RARG, SNAI3
